KEGG 2021 Human
Organism: Homo sapiens
Source: Enrichr
Each entry lists genes taking part in a curated pathway.

GLUD1, GLUD2, GLS2, DGLUCY, GLS (D-Glutamine and D-glutamate metabolism)
IL4I1, GOT1L1, GOT2, GOT1, TAT, PAH (Phenylalanine, tyrosine and tryptophan biosynthesis)
ENPP1, RFK, ACP5, ENPP3, FLAD1, ACP1, ACP2, BLVRB (Riboflavin metabolism)
PCYT1A, PCYT1B, PCYT2, CHPT1, CEPT1, SELENOI (Phosphonate and phosphinate metabolism)
PHOSPHO2, PDXK, PSAT1, AOX1, PNPO, PDXP (Vitamin B6 metabolism)
NFS1, MOCS3, CTU2, CTU1, TST, URM1, MPST, MOCS2 (Sulfur relay system)
HKDC1, HK1, HK3, HK2, GCK (Neomycin, kanamycin and gentamicin biosynthesis)
CYP2A7, CYP2A6, NAT2, CYP1A2, XDH, NAT1 (Caffeine metabolism)
